# Calcinosis

Organism: Homo sapiens
Source: DisGeNET, all sources
Class: Pathologic Function

Score 0.3 or more (42):
SPP1, GALNT3, FGF23, AHSG, ALPL, BGLAP, C6, CASP3, COL1A1, DMD, EPO, FCGR1A, IL1B, IL18, ITGB1, ITGB2, JAK2, LCN2, LSP1, MMP2, MMP9, NOTCH1, PDGFB, PDGFRB, POMC,
PTPN6, CCL2, SLC20A2, SNAI2, SPN, TGFB1, TIMP1, TIMP2, TP53, XPR1, SLC22A6, KL, LY86, RIPK3, PYCARD, CTC1, COL18A1

Score 0.1 to 0.3 (8):
- SAMD9 (sterile alpha motif domain containing 9)
- AGXT (alanine--glyoxylate aminotransferase)
- CASR (calcium sensing receptor)
- GNAS (GNAS complex locus)
- LBR (lamin B receptor)
- LMNA (lamin A/C)
- ZMPSTE24 (zinc metallopeptidase STE24)
- GEMIN4 (gem nuclear organelle associated protein 4)

Score below 0.1, mostly text-mined (2):
MGP TNNI1

UMLS: C0006663
